Relations of Homo sapiens RPS3 in curated interaction databases, through Pathway Commons (part 1 of 2)

RPS3 interacts with AAR2 (BioGRID) [PMID 28515276]; AATF (BioGRID) [PMID 33961781]; ABT1 (BioGRID) [PMID 33961781]; ACE2 (BioGRID) [PMID 36057605, 36584595]; ACLY (BioGRID) [PMID 27664236]; ACO2 (BioGRID) [PMID 27684187]; ACTB (BioGRID) [PMID 35831314]; ACTN4 (BioGRID) [PMID 35831314]; ADSS2 (BioGRID) [PMID 27684187]; AGO1 (IntAct) [PMID 17932509]; AGO2 (IntAct) [PMID 17932509]; AGR2 (BioGRID) [PMID 30575818]; AGRN (BioGRID) [PMID 29872149]; AHCYL1 (BioGRID) [PMID 35831314]; AHSA1 (BioGRID) [PMID 26693507]; AIMP2 (BioGRID) [PMID 35546148]; ANKRD55 (BioGRID) [PMID 31620119]; ANLN (BioGRID) [PMID 31586073]; APOBEC3D (BioGRID) [PMID 33961781]; AR (BioGRID) [PMID 32814769]; ARIH2 (BioGRID) [PMID 31253590]; ARL10 (BioGRID) [PMID 35844135]; ARRB2 (IntAct/BioGRID) [PMID 17620599]; ASCC2 (BioGRID) [PMID 33961781]; ASCC3 (BioGRID) [PMID 28757607, 33961781].
RPS3 interacts with ASXL1 (BioGRID) [PMID 36180891]; ASXL2 (BioGRID) [PMID 36180891]; ASXL3 (BioGRID) [PMID 36180891]; ATG13 (BioGRID) [PMID 35271311]; ATG16L1 (BioGRID) [PMID 37689310]; ATG4B (BioGRID) [PMID 35271311]; ATP1A1 (BioGRID) [PMID 35681168]; ATP5F1A (BioGRID) [PMID 22939629]; ATP6V0D2 (IntAct/BioGRID) [PMID 21988832]; ATXN2 (IntAct) [PMID 26184334]; ATXN3 (BioGRID) [PMID 30455355]; AURKA (BioGRID) [PMID 23443559]; AURKB (BioGRID) [PMID 31586073]; BAG1 (BioGRID) [PMID 34428256]; BAP1 (BioGRID) [PMID 35446349]; BCL2L1 (BioGRID) [PMID 27684187]; BCLAF1 (BioGRID) [PMID 35831314]; BEND7 (BioGRID) [PMID 33961781]; BHLHA15 (IntAct/BioGRID) [PMID 28514442]; BIRC3 (BioGRID) [PMID 30948266]; BMI1 (IntAct/BioGRID) [PMID 27705803, 34316702]; BMP4 (BioGRID) [PMID 27684187]; BMS1 (BioGRID) [PMID 33961781]; BRCA1 (BioGRID) [PMID 26831064]; BRD4 (BioGRID) [PMID 30554943, 31239290].
RPS3 interacts with BRD7 (BioGRID) [PMID 30940648]; BTF3 (BioGRID) [PMID 33644029]; BTK (IntAct/BioGRID) [PMID 21080425]; BTRC (BioGRID) [PMID 36199071]; BYSL (IntAct/BioGRID) [PMID 22939629, 26186194, 26344197, 28514442, 33961781, 35271311]; C1QBP (IntAct) [PMID 26184334]; CAD (BioGRID) [PMID 22939629]; CALR (BioGRID) [PMID 35831314]; CAND1 (IntAct/BioGRID) [PMID 21145461]; CAPN8 (IntAct/BioGRID) [PMID 28514442]; CAPRIN1 (BioGRID) [PMID 35271311]; CAPZB (BioGRID) [PMID 35271311]; CBX1 (IntAct/BioGRID) [PMID 26496610]; CBX4 (IntAct/BioGRID) [PMID 27705803]; CBX6 (IntAct/BioGRID) [PMID 27705803, 33961781]; CCAT1 (BioGRID) [PMID 34431227]; CCDC140 (BioGRID) [PMID 33961781]; CCDC8 (BioGRID) [PMID 24711643]; CCNB1 (IntAct/BioGRID) [PMID 26496610]; CCNF (BioGRID) [PMID 33729478, 36114006]; CCT2 (BioGRID) [PMID 23190606]; CD81 (BioGRID) [PMID 23463506]; CDC20 (BioGRID) [PMID 23443559]; CDC5L (BioGRID) [PMID 22939629, 26344197]; CDC73 (BioGRID) [PMID 27462432].
RPS3 interacts with CDK1 (BioGRID) [PMID 21871177, 28521470]; CDK12 (BioGRID) [PMID 33961781]; CDK13 (BioGRID) [PMID 33961781]; CDK2 (BioGRID) [PMID 21319273, 28521470]; CDK5RAP2 (IntAct) [PMID 35709258]; CDK5RAP3 (BioGRID) [PMID 20164180]; CDK7 (BioGRID) [PMID 36042349]; CDK9 (BioGRID) [PMID 26209609]; CEP135 (IntAct) [PMID 35709258]; CEP250 (BioGRID) [PMID 23443559]; CEP57 (BioGRID) [PMID 23443559]; CFTR (IntAct) [PMID 29924966, 36012204]; CHAF1A (BioGRID) [PMID 21209461]; CHD3 (BioGRID) [PMID 28977666, 33961781]; CHD4 (BioGRID) [PMID 28977666]; CHERP (BioGRID) [PMID 33961781]; CHMP4B (BioGRID) [PMID 31586073]; CIC (BioGRID) [PMID 29844126]; CIT (BioGRID) [PMID 31586073]; CLTA (BioGRID) [PMID 35271311]; COIL (BioGRID) [PMID 34079125]; COL1A1 (IntAct) [PMID 26848503]; COP1 (BioGRID) [PMID 37689310]; COPE (BioGRID) [PMID 27684187]; COPS5 (IntAct/BioGRID) [PMID 21145461].
RPS3 interacts with CRB1 (IntAct) [PMID 26184334]; CRK (BioGRID) [PMID 19380743]; CRY1 (IntAct/BioGRID) [PMID 23133559, 25756610]; CRY2 (BioGRID) [PMID 25756610]; CSNK1A1 (BioGRID) [PMID 27684187]; CSNK2A1 (IntAct/BioGRID) [PMID 22113938, 23188828, 35271311]; CSNK2A2 (BioGRID) [PMID 35271311]; CTBP1 (IntAct) [PMID 31041561]; CTCF (BioGRID) [PMID 30459231, 33961781, 35271311]; CTNNB1 (BioGRID) [PMID 27684187]; CUL1 (IntAct/BioGRID) [PMID 21145461]; CUL2 (IntAct/BioGRID) [PMID 21145461]; CUL3 (IntAct/BioGRID) [PMID 21145461, 35563538]; CUL4A (IntAct/BioGRID) [PMID 21145461]; CUL4B (IntAct/BioGRID) [PMID 21145461]; CUL5 (IntAct/BioGRID) [PMID 21145461]; CUL7 (BioGRID) [PMID 24711643]; CYLD (BioGRID) [PMID 27591049]; DAXX (BioGRID) [PMID 33961781]; DCAF10 (BioGRID) [PMID 37689310]; DCAF13 (BioGRID) [PMID 29499938]; DCAF4 (BioGRID) [PMID 37689310]; DCPS (BioGRID) [PMID 29478914]; DDIT3 (BioGRID) [PMID 29371697]; DDRGK1 (BioGRID) [PMID 32807901].
RPS3 interacts with DDX10 (BioGRID) [PMID 33961781]; DDX21 (BioGRID) [PMID 33961781]; DDX24 (BioGRID) [PMID 35864588]; DDX39B (BioGRID) [PMID 27684187]; DDX3X (IntAct/BioGRID) [PMID 22323517, 22863883, 35831314]; DDX5 (IntAct) [PMID 26184334]; DDX55 (BioGRID) [PMID 33961781]; DDX6 (IntAct/BioGRID) [PMID 26184334, 35271311]; DEFA5 (IntAct/BioGRID) [PMID 28514442, 33961781]; DHX36 (BioGRID) [PMID 33961781]; DHX57 (BioGRID) [PMID 33961781]; DHX8 (BioGRID) [PMID 33961781]; DHX9 (BioGRID) [PMID 35831314]; DICER1 (IntAct) [PMID 21858095]; DKK3 (IntAct/BioGRID) [PMID 28514442]; DNAJC2 (BioGRID) [PMID 35271311]; DNTTIP2 (BioGRID) [PMID 33961781]; DRG1 (BioGRID) [PMID 35271311, 35831314]; DUX4 (IntAct/BioGRID) [PMID 26816005]; DUX4L9 (BioGRID) [PMID 26816005]; DYNLL1 (BioGRID) [PMID 22863883]; DYNLT3 (BioGRID) [PMID 22863883]; E2F3 (IntAct) [PMID 22157815]; ECT2 (BioGRID) [PMID 31586073]; EDC3 (IntAct) [PMID 26184334].
RPS3 interacts with EDC4 (IntAct) [PMID 26184334]; EED (BioGRID) [PMID 24457600]; EEFSEC (BioGRID) [PMID 26344197]; EFTUD2 (BioGRID) [PMID 28515276]; EGFR (BioGRID) [PMID 28065597]; EIF2S3 (BioGRID) [PMID 35271311]; EIF3A (BioGRID) [PMID 22863883]; EIF3B (BioGRID) [PMID 35271311]; EIF3CL (BioGRID) [PMID 22863883]; EIF3E (IntAct/BioGRID) [PMID 22863883, 26496610]; EIF3G (BioGRID) [PMID 35271311]; EIF4A3 (IntAct) [PMID 23084401]; EIF4B (BioGRID) [PMID 29228324]; EIF4ENIF1 (IntAct) [PMID 26184334]; EIF4G1 (BioGRID) [PMID 35831314]; EIF5 (BioGRID) [PMID 35271311]; EIF6 (IntAct) [PMID 22323517]; EMC8 (BioGRID) [PMID 35271311]; EMC9 (BioGRID) [PMID 35271311]; ENY2 (BioGRID) [PMID 35271311]; EPB41L5 (BioGRID) [PMID 33961781]; EPRS1 (BioGRID) [PMID 35831314]; ESR1 (IntAct/BioGRID) [PMID 21182205]; ESR2 (IntAct/BioGRID) [PMID 21182203, 21951318]; ESRRB (BioGRID) [PMID 24189400].
RPS3 interacts with EXOSC4 (IntAct/BioGRID) [PMID 26496610]; EZH2 (BioGRID) [PMID 36517590]; FAF1 (BioGRID) [PMID 28443643]; FANCD2 (BioGRID) [PMID 31180492]; FARS2 (BioGRID) [PMID 33961781]; FASTKD3 (IntAct) [PMID 20869947]; FAU (IntAct/BioGRID) [PMID 22863883, 25901680, 29143818, 30021884]; FBL (BioGRID) [PMID 22939629]; FBP1 (BioGRID) [PMID 32041737]; FBXO43 (BioGRID) [PMID 34645483]; FBXO6 (BioGRID) [PMID 22268729]; FBXO7 (BioGRID) [PMID 27503909]; FGD5 (BioGRID) [PMID 33762435]; FGF13 (BioGRID) [PMID 33961781]; FGF17 (BioGRID) [PMID 33961781]; FGF8 (IntAct/BioGRID) [PMID 28514442]; FGFBP1 (BioGRID) [PMID 33961781]; FLG2 (IntAct) [PMID 26184334]; FN1 (BioGRID) [PMID 19738201]; FNDC3A (BioGRID) [PMID 32963011]; FOLH1 (IntAct/BioGRID) [PMID 21988832]; FOLR1 (BioGRID) [PMID 34185411]; FUS (IntAct) [PMID 27460707]; FXR2 (IntAct) [PMID 26184334]; FZR1 (BioGRID) [PMID 33306668].
RPS3 interacts with G3BP1 (BioGRID) [PMID 35271311]; G3BP2 (BioGRID) [PMID 35271311]; GABARAP (IntAct) [PMID 20562859]; GABARAPL1 (IntAct) [PMID 20562859]; GABARAPL2 (IntAct) [PMID 20562859]; GAN (BioGRID) [PMID 26460568]; GAPDH (BioGRID) [PMID 35831314]; GJA1 (BioGRID) [PMID 35391932]; GLDC (BioGRID) [PMID 34244482]; GLE1 (BioGRID) [PMID 33961781]; GNB2 (BioGRID) [PMID 37689310]; GNL2 (BioGRID) [PMID 33961781]; GNL3 (BioGRID) [PMID 22939629]; GOLGA3 (IntAct/BioGRID) [PMID 30021884]; GRB2 (IntAct) [PMID 12577067]; GRSF1 (BioGRID) [PMID 33961781]; GSDME (IntAct/BioGRID) [PMID 28514442]; GSPT1 (BioGRID) [PMID 35271311]; GZF1 (BioGRID) [PMID 33961781]; H1-1 (IntAct/BioGRID) [PMID 26186194, 28514442, 33961781]; H1-2 (BioGRID) [PMID 33961781]; H1-3 (BioGRID) [PMID 33961781]; H1-4 (IntAct/BioGRID) [PMID 28514442, 33961781]; H1-5 (BioGRID) [PMID 33961781]; H1-6 (IntAct/BioGRID) [PMID 28514442].
RPS3 interacts with H1-7 (BioGRID) [PMID 33961781]; H1-8 (BioGRID) [PMID 33961781]; H2AB2 (BioGRID) [PMID 33961781]; H2AB3 (BioGRID) [PMID 33961781]; H2AC11 (BioGRID) [PMID 33961781]; H2AC13 (BioGRID) [PMID 33961781]; H2AC15 (BioGRID) [PMID 33961781]; H2AC16 (BioGRID) [PMID 33961781]; H2AC17 (BioGRID) [PMID 33961781]; H2AC20 (BioGRID) [PMID 33961781]; H2AC4 (BioGRID) [PMID 33961781]; H2AC7 (BioGRID) [PMID 22939629]; H2AC8 (BioGRID) [PMID 33961781]; H2AX (IntAct/BioGRID) [PMID 28514442, 33961781]; HDAC2 (BioGRID) [PMID 30737378]; HDAC5 (BioGRID) [PMID 21081666]; HDAC6 (BioGRID) [PMID 26643866, 35676659]; HDLBP (BioGRID) [PMID 33961781]; HECTD1 (BioGRID) [PMID 32555320]; HELZ2 (BioGRID) [PMID 33961781]; HEXIM1 (BioGRID) [PMID 29845934, 33961781]; HEY1 (BioGRID) [PMID 27129302]; HMGB1 (IntAct/BioGRID) [PMID 29721183]; HNF4A (BIND) [PMID 14988562]; HNRNPA0 (BioGRID) [PMID 22939629].
RPS3 interacts with HNRNPA1 (IntAct/BioGRID) [PMID 22939629, 26184334, 28514442, 35831314]; HNRNPA2B1 (IntAct/BioGRID) [PMID 26184334, 35831314]; HNRNPA3 (IntAct) [PMID 26184334]; HNRNPAB (BioGRID) [PMID 35831314]; HNRNPD (BioGRID) [PMID 35831314]; HNRNPH1 (IntAct) [PMID 26184334]; HNRNPH2 (IntAct) [PMID 26184334]; HNRNPL (BioGRID) [PMID 35831314]; HNRNPR (BioGRID) [PMID 33961781, 35831314]; HNRNPU (IntAct/BioGRID) [PMID 22939629, 26496610, 35831314]; HP1BP3 (BioGRID) [PMID 33961781]; HSF1 (BioGRID) [PMID 35831314, 36339263]; HSP90AA1 (BioGRID) [PMID 16314389]; HSPA1A (BioGRID) [PMID 35831314]; HSPA1B (BioGRID) [PMID 35831314]; HSPA4 (BioGRID) [PMID 16314389]; HSPA5 (BioGRID) [PMID 22939629, 36042349]; HSPA7 (BioGRID) [PMID 35831314]; HSPA8 (BioGRID) [PMID 27684187, 35831314]; HTT (IntAct) [PMID 32814053]; HUWE1 (BioGRID) [PMID 25147182]; IBTK (IntAct/BioGRID) [PMID 26496610]; ICAM1 (BioGRID) [PMID 23463506]; IFI16 (BioGRID) [PMID 31665637]; IGF1R (BioGRID) [PMID 27684187].
RPS3 interacts with IGF2BP3 (BioGRID) [PMID 35031058]; IGSF8 (BioGRID) [PMID 23463506]; IKBKB (IntAct) [PMID 21399639]; IKBKG (IntAct) [PMID 14743216]; IL2 (IntAct) [PMID 18045535]; IL7R (BioGRID) [PMID 23151878]; ILF2 (BioGRID) [PMID 22939629, 35831314]; ILF3 (BioGRID) [PMID 22939629, 35271311, 35831314]; IMP4 (BioGRID) [PMID 33961781]; INO80B (BioGRID) [PMID 28561026]; INS (BioGRID) [PMID 32457219]; INSIG2 (BioGRID) [PMID 32322062]; ISM2 (BioGRID) [PMID 33961781]; ITFG1 (BioGRID) [PMID 25437307]; ITGA4 (BioGRID) [PMID 22623428]; IVNS1ABP (IntAct) [PMID 26184334]; JUN (IntAct) [PMID 25609649]; KAT6A (BioGRID) [PMID 36180891]; KATNB1 (BioGRID) [PMID 37689310]; KHDRBS2 (BioGRID) [PMID 17643375]; KIF14 (BioGRID) [PMID 31586073]; KIF20A (BioGRID) [PMID 31586073]; KIF23 (BioGRID) [PMID 31586073]; KPNA5 (IntAct) [PMID 25158218]; KRI1 (BioGRID) [PMID 33961781].
RPS3 interacts with KRR1 (BioGRID) [PMID 26344197, 33961781]; KRT17 (BioGRID) [PMID 29859926]; LARP1 (BioGRID) [PMID 22863883, 35831314]; LARP1B (BioGRID) [PMID 33961781]; LARP4 (BioGRID) [PMID 35831314]; LARP7 (BioGRID) [PMID 29845934, 33961781]; LARS1 (BioGRID) [PMID 27684187]; LGALS9 (BioGRID) [PMID 31995728]; LIN28A (BioGRID) [PMID 33961781]; LLPH (BioGRID) [PMID 33961781]; LRRC59 (BioGRID) [PMID 32788342]; LRRK2 (IntAct) [PMID 24725412, 31046837]; LSM12 (IntAct) [PMID 26184334]; LSM14A (IntAct) [PMID 26184334]; LSM14B (IntAct) [PMID 26184334]; LSM2 (IntAct) [PMID 26184334]; LTV1 (IntAct/BioGRID) [PMID 32296183, 33961781]; LXN (BioGRID) [PMID 32555320]; LYAR (BioGRID) [PMID 33961781]; MAGOH (IntAct/BioGRID) [PMID 23084401]; MAP1B (IntAct/BioGRID) [PMID 26184334, 35777956]; MAP1LC3A (IntAct) [PMID 20562859]; MAP1LC3B (IntAct) [PMID 20562859]; MAP3K14 (IntAct) [PMID 14743216]; MAP3K7 (IntAct) [PMID 14743216].
RPS3 interacts with MAPK13 (IntAct) [PMID 19135240]; MAPT (IntAct) [PMID 26269332, 32812023, 35063084]; MARCKS (BioGRID) [PMID 34079125]; MAT2A (BioGRID) [PMID 22939629]; MBD6 (BioGRID) [PMID 36180891]; MCM2 (BioGRID) [PMID 25963833]; MCRIP1 (IntAct) [PMID 26184334]; MCRIP2 (IntAct) [PMID 26184334]; MCTS1 (BioGRID) [PMID 35831314]; MDM2 (IntAct/BioGRID) [PMID 19656744]; MEN1 (BioGRID) [PMID 35850772]; MEPCE (BioGRID) [PMID 17643375, 29845934]; METAP2 (BioGRID) [PMID 35271311]; METTL14 (IntAct/BioGRID) [PMID 29507755]; MEX3C (IntAct) [PMID 22863774]; MICALL2 (BioGRID) [PMID 36307841]; MID1 (BioGRID) [PMID 18172692]; MOV10 (BioGRID) [PMID 22658674]; MPHOSPH10 (BioGRID) [PMID 33961781]; MRPL18 (IntAct/DIP) [PMID 25866880]; MRPL23 (BioGRID) [PMID 22939629]; MRPL3 (BioGRID) [PMID 26344197]; MRPS12 (BioGRID) [PMID 26344197]; MSX2 (BioGRID) [PMID 35356984]; MTF1 (BioGRID) [PMID 28416769].
RPS3 interacts with MYBBP1A (BioGRID) [PMID 22939629]; MYC (BioGRID) [PMID 29467282, 35013218, 36424410]; MYCN (BioGRID) [PMID 35013218]; NAA35 (BioGRID) [PMID 35831314]; NAP1L1 (BioGRID) [PMID 22939629]; NAT10 (BioGRID) [PMID 33961781]; NCAPD3 (IntAct) [PMID 29028794]; NCAPH (BioGRID) [PMID 35271311]; NCBP1 (IntAct/BioGRID) [PMID 32960270, 35831314]; NCBP2 (IntAct) [PMID 32960270]; NCBP3 (IntAct) [PMID 32960270]; NCL (BioGRID) [PMID 27049334, 35831314]; NDN (BioGRID) [PMID 32529326]; NDRG1 (IntAct/BioGRID) [PMID 17220478]; NEDD1 (BioGRID) [PMID 23443559]; NEDD8 (IntAct/BioGRID) [PMID 18274552, 21145461]; NEIL1 (BioGRID) [PMID 33961781]; NEK4 (IntAct/BioGRID) [PMID 25798074]; NEPRO (BioGRID) [PMID 33961781]; NF2 (BioGRID) [PMID 26549023]; NFKB1 (IntAct/BioGRID) [PMID 18045535, 23188828, 25609649]; NFKB2 (IntAct) [PMID 14743216]; NFKBIA (IntAct/BioGRID) [PMID 18045535, 24457201, 32555320, 32912968]; NFX1 (BioGRID) [PMID 31059266]; NGDN (BioGRID) [PMID 33961781].
RPS3 interacts with NHERF1 (BioGRID) [PMID 22939629]; NIFK (BioGRID) [PMID 22939629, 33961781]; NLE1 (BioGRID) [PMID 37689310]; NLRP7 (BioGRID) [PMID 33838681]; NME2 (BioGRID) [PMID 22939629]; NMRAL1 (BioGRID) [PMID 31796584]; NOL10 (BioGRID) [PMID 33961781]; NOL6 (BioGRID) [PMID 33961781]; NOM1 (IntAct) [PMID 21576267]; NOP56 (IntAct/BioGRID) [PMID 22939629, 26496610]; NOS2 (BioGRID) [PMID 23438482]; NPM1 (IntAct/BioGRID) [PMID 26496610]; NR2C2 (BioGRID) [PMID 30463901]; NSRP1 (BioGRID) [PMID 35831314]; NTRK1 (BioGRID) [PMID 25921289]; NUCKS1 (BioGRID) [PMID 35271311]; NUDCD2 (BioGRID) [PMID 32665550]; NUDT21 (BioGRID) [PMID 22939629]; NUFIP2 (IntAct) [PMID 26184334]; NXF1 (IntAct/BioGRID) [PMID 18596238, 22658674]; OGT (BioGRID) [PMID 32994395]; PABPC1 (IntAct/BioGRID) [PMID 26184334, 35831314]; PABPC3 (IntAct) [PMID 26184334]; PABPC4 (BioGRID) [PMID 35831314]; PABPN1 (BioGRID) [PMID 35831314].
RPS3 interacts with PAFAH1B1 (BioGRID) [PMID 37689310]; PAGE4 (BioGRID) [PMID 32698014]; PAK4 (IntAct) [PMID 29100370]; PAN2 (BioGRID) [PMID 23398456]; PARD3 (BioGRID) [PMID 18685789]; PATZ1 (BioGRID) [PMID 33961781]; PCDH7 (BioGRID) [PMID 36762613]; PCK1 (BioGRID) [PMID 21726808]; PDCD11 (BioGRID) [PMID 33961781]; PDGFB (IntAct/BioGRID) [PMID 28514442]; PDZD8 (BioGRID) [PMID 35271311]; PHB1 (BioGRID) [PMID 27025967]; PHC3 (IntAct/BioGRID) [PMID 27705803]; PIAS1 (BioGRID) [PMID 34537242]; PIH1D1 (BioGRID) [PMID 28515276]; PIK3CA (BioGRID) [PMID 27684187]; PINK1 (BioGRID) [PMID 31300519]; PKHD1 (BioGRID) [PMID 18685789]; PLEKHA4 (BioGRID) [PMID 31091453]; PNO1 (BioGRID) [PMID 22863883]; POC5 (IntAct) [PMID 35709258]; POLG2 (IntAct/BioGRID) [PMID 26496610]; PPAN (BioGRID) [PMID 33961781]; PPARG (BioGRID) [PMID 30699358]; PPID (IntAct/BioGRID) [PMID 21146485].
RPS3 interacts with PPP1CA (BioGRID) [PMID 29669786]; PPP1CC (BioGRID) [PMID 30344098]; PPP2R1A (BioGRID) [PMID 18172692, 23443559]; PPP6C (BioGRID) [PMID 27684187]; PPT1 (BioGRID) [PMID 26217791]; PRC1 (BioGRID) [PMID 31586073]; PRDM10 (BioGRID) [PMID 33961781]; PRDM15 (BioGRID) [PMID 33961781]; PRKAB2 (IntAct) [PMID 24625528]; PRKN (BioGRID) [PMID 32929329, 35256949, 35509820]; PRMT1 (BioGRID) [PMID 34619150, 34728620]; PRMT7 (BioGRID) [PMID 30699057]; PRPF31 (IntAct) [PMID 26184334]; PRPF8 (BioGRID) [PMID 28515276]; PRR11 (IntAct/BioGRID) [PMID 28514442]; PRR3 (BioGRID) [PMID 33961781]; PSMA6 (BioGRID) [PMID 35831314]; PSMD9 (BioGRID) [PMID 34077860]; PSPC1 (BioGRID) [PMID 35271311]; PTEN (BioGRID) [PMID 26561776]; PURA (BioGRID) [PMID 33961781]; PURB (BioGRID) [PMID 33961781]; PURG (BioGRID) [PMID 33961781]; PWP2 (BioGRID) [PMID 33961781]; PYM1 (BioGRID) [PMID 22863883].
RPS3 interacts with RAB4A (BioGRID) [PMID 37232246]; RACK1 (IntAct/BioGRID) [PMID 21525958, 22863883, 25901680, 29143818, 35271311]; RAD21 (BioGRID) [PMID 22145905]; RANBP9 (BioGRID) [PMID 34383978]; RARA (BioGRID) [PMID 26496610]; RB1CC1 (BioGRID) [PMID 34226595]; RBBP7 (BioGRID) [PMID 37689310]; RBM10 (BioGRID) [PMID 33961781]; RBM17 (BioGRID) [PMID 33961781]; RBM19 (BioGRID) [PMID 33961781]; RBM39 (BioGRID) [PMID 16051665, 28302793, 35271311]; RBM42 (BioGRID) [PMID 35271311]; RBM45 (IntAct/BioGRID) [PMID 26979993]; RBM5 (BioGRID) [PMID 33961781]; RBM8A (BioGRID) [PMID 35271311]; RBMX (IntAct) [PMID 26184334]; RBX1 (BioGRID) [PMID 30349055]; RC3H1 (BioGRID) [PMID 26170170, 30209976]; RC3H2 (BioGRID) [PMID 30209976]; RECQL4 (BioGRID) [PMID 29229926]; RELA (IntAct/BioGRID) [PMID 14743216, 18045535, 23188828, 24457201, 26526615]; REST (BioGRID) [PMID 27976729]; RIN3 (IntAct/BioGRID) [PMID 32552912]; RIOK1 (BioGRID) [PMID 21081503]; RIOK3 (BioGRID) [PMID 35271311].